Organism: Homo sapiens
Source: Enrichr library Rare Diseases GeneRIF ARCHS4 Predictions
Set type: genes associated with a disease
Resource: https://www.ncbi.nlm.nih.gov/gene/about-generif

Genes (200):
CAMK2A MEGF8 CAMKK2 OLFM1 TAOK2 FAM168B ATXN7L3 STMN3 BCL2L2 PPP2R5B SNCB EPB41L1 FAM168A KIAA0513 CPLX1 ATP6V0A1 NRGN ABR KCTD2 SBF1 RP5-1187M17.10 DNM1 GNB1 STX1B LMTK3
MTURN JPH3 DIRAS2 NAPB RASGRF1 CAMTA2 DIRAS1 HPCAL4 KCNH3 KIF5A AGAP3 BRSK1 PKD1 RAB6B DNAJC6 LGI3 SLC1A2 PRKAR1B KCNJ4 KIF3C SPTBN4 SYN1 KIF1A CDC42BPB KCNA2
MPRIP VAMP2 TUBB4A PHF24 CLSTN3 RAB3A MTSS2 TPPP ADGRL1 DLG4 MAPRE3 SV2B PCDHGC5 SNPH CABP1 ACAP3 CHN1 MAP4 IGSF8 SEPTIN5 RUNDC3A SEPTIN4 RIMS3 SYN2 MINK1
IQSEC2 WBP2 TMEM151B CHD5 ADORA1 TMEM59L SPTBN2 RNF187 DNAJB2 CLIP3 RAP1GAP SLC25A23 CTIF TEF PNMA8B CADM3 CALM3 FAIM2 ABCA2 MAPK8IP3 ADAM11 TOLLIP KCNC1 KCNC3 GABRD
GRIN1 PACSIN1 AGAP2 NRXN2 PTPA MAPK8IP2 APLP1 CEND1 NACC2 CNTNAP1 SPTAN1 SLC22A17 AK5 HPCA KLC2 PPFIA4 PPFIA3 TNPO2 B3GAT1 KCNT1 PAQR6 APBB1 NGEF THRA PLEKHB1
STXBP1 SYP GPRC5B GDI1 SYNGR1 SNAP91 IDS CLIP2 KNDC1 NPTX1 MAP3K10 LYNX1 SLC17A7 SLC6A17 ARF3 PRKCZ RPH3A SLC6A7 PDZD4 SULT4A1 CASKIN1 BSN ATN1 MAPK8IP1 PPP2R2C
HCN2 ASPNAT VSNL1 FAM163B CPLX2 PHYHIP GNAO1 SLC12A5 DCTN1 KCNJ9 SCAMP5 UNC13A ATP2B2 ATP2B3 PPP3R1 ATP1A3 CAMK2B GIT1 YWHAH FAM131B GABBR1 NCS1 NDRG2 APP NDRG4
SNAP25 NPTXR DLGAP1 CHRM1 ADGRB2 PI4KA SYT1 GAS7 KCNS1 FBXL16 YWHAG MBP GABRA1 DYNLL2 PLEKHM2 TOM1L2 PIP5K1C NCDN PSD KCNQ2 CA11 MAP1A SLC8A2 ARHGEF25 UNC5A

Set: Cerebellar degeneration
